GO0003382 epithelial cell morphogenesis
Mus musculus, miEAA, miRWalk GO mature

microRNAs (5):
mmu-let-7b-5p, mmu-miR-124-3p, mmu-miR-15a-5p, mmu-miR-17-5p, mmu-miR-7b-5p
